Organism: Homo sapiens
Source: MSigDB 2026.2.Hs, GO molecular function

Members (13):
HSD17B6, AKR1B15, DHRS11, AKR1C2, HSD17B3, AKR1D1, DHRS1, AKR1C4, SRD5A2, HSD17B12, AKR1C1, HSD17B1, AKR1C3

Set: GOMF_17_BETA_HYDROXYSTEROID_DEHYDROGENASE_NADPPLUS_ACTIVITY
17-beta-hydroxysteroid dehydrogenase (NADP+) activity
Exact source: GO:0072582
